Acute Erythroblastic Leukemia
Homo sapiens, DisGeNET, all sources

UMLS: C0023440
Class: Neoplastic Process

Score 0.3 or more (4):
EPOR CAD DHODH UMPS

Score 0.1 to 0.3 (11):
- EPO (erythropoietin)
- ERBB2 (erb-b2 receptor tyrosine kinase 2)
- FLI1 (Fli-1 proto-oncogene, ETS transcription factor)
- FLII (FLII actin remodeling protein)
- GATA1 (GATA binding protein 1)
- HBB (hemoglobin subunit beta)
- HBG1 (hemoglobin subunit gamma 1)
- HBG2 (hemoglobin subunit gamma 2)
- JAK2 (Janus kinase 2)
- SPI1 (Spi-1 proto-oncogene)
- TP53 (tumor protein p53)

Score below 0.1, mostly text-mined (287):
FANCB, RAB8A, EGFR, NFE2, STAT3, DNASE1, KIT, TAL1, ABL1, ERBB3, GYPA, HBA1, HBA2, HBE1, ABCB1, TFRC, TGFB1, HBB-LCR, ACTB, AQP1, CSF2, ERBB4, GYPB, GYPE, NRG1,
HSF2, HSPA4, IL6, KRT7, NOTCH1, TNF, GFI1B, NPTN, SCLY, ALAS2, BCL2, RUNX1, CEBPA, CR1, CTNNB1, GAB1, GLB1, ITGA2B, NME1, NRAS, PF4, PPARG, SRGN, PTGS2, RELA,
STAT5A, STAT5B, TBXA2R, TGFBI, TGM2, WT1, ABCB6, KDM1A, ERVW-1, HEMGN, MINDY4, ERVK-20, PARP1, ADRA1A, ADRA2B, AGT, AKR1B1, ALK, ALOX12, ANXA4, ANXA6, BAX, BCR, BMI1, BRS3,
BTK, CALCR, CASP1, CASP3, CD19, TNFRSF8, CD34, CD44, CDKN1A, CDX4, CNP, COL11A2, CPOX, CSF1R, CYLC1, CYLC2, DKC1, DMD, E2F1, E2F4, E2F6, EDNRA, EGR1, ELF4, EPAS1,
EPHB2, ERG, ESR1, ETS1, ETS2, ETV6, EZH2, FDXR, FECH, FLT3, FLT4, FUT8, G6PD, GATA2, GFI1, GP1BA, GPR42, GSTP1, HBD, HBQ1, HBZ, CFHR1, HLA-G, HMOX2, HNRNPA1,
HOXC5, HOXD3, HRAS, PRMT1, HSF1, HSP90AA1, HSPG2, ID3, IDH2, IDUA, IL3, IL5, IL5RA, IL11, ILF3, INHBA, INPPL1, JAK1, JAK3, STMN1, LPA, LYL1, SMAD7, MAG, MCL1,
ME2, MEFV, CXCL9, MLF1, KMT2A, NR3C2, MPL, ABCC1, MTTP, MYB, MYC, NFE2L2, NONO, NPM1, NTRK1, P2RY6, P4HB, PAFAH1B1, PAX2, PBX2, PCNA, PDGFB, PIK3CA, PIK3CB, PIM1,
PIK3CD, PIK3CG, PLAT, PML, POU2F1, MAPK1, MAPK3, MAPK8, PSMC5, PTH, NECTIN1, RAB2A, RAF1, RARA, RARG, RNASE3, RPS6KB2, SETMAR, SHMT2, SIX1, SKP2, SLC4A1, SLC22A1, SPIB, SPTAN1,
SRI, SSTR4, STAT1, SYT1, TBXAS1, PRDX2, TF, TFCP2, TFF3, TFPI, TFR2, TGFB2, TH, THRA, TIMP1, TPI1, VEGFA, WRN, YWHAE, CNBP, ZNF148, CXCR4, HBFQTL2, MAFK, BECN1,
S1PR4, HCAR3, TRPA1, CLDN10, PDCD5, LPAR2, LONP1, ATG5, ATP6AP2, PIAS3, PRMT5, CARM1, ATG7, HEXIM1, CXCR6, NUDC, PRDX3, WWP1, STK38, RASA3, PEG10, TBC1D9, ACSL6, SF3B1, ZMYND8,
VENTX, EML4, TRIB2, CYP2S1, ACSL5, CMPK1, TET2, UCKL1, SLC12A9, ACKR3, MTUS1, ZNF410, ERVK-6, GINGF2, GORASP1, WNK1, DERL1, CENPU, SLC25A18, UBASH3B, PTPMT1, PDIK1L, ZFPM1, ASXL1, RTL1,
MIRLET7C, MIR125A, MIR152, MIR23A, MIR17HG, MIR486-1, POTEF, CD24, COMMD3-BMI1, ERVK-18, ERVK-32, LOC110011217
